Organism: Homo sapiens
Source: miEAA, TransmiR Transcription factors precursor

microRNAs (58):
- hsa-mir-10392
- hsa-mir-10396a
- hsa-mir-103a-2
- hsa-mir-1273c
- hsa-mir-1302-10
- hsa-mir-1322
- hsa-mir-1538
- hsa-mir-301a
- hsa-mir-30c-1
- hsa-mir-30e
- hsa-mir-3115
- hsa-mir-3128
- hsa-mir-3162
- hsa-mir-3173
- hsa-mir-3181
- hsa-mir-3184
- hsa-mir-3198-2
- hsa-mir-3648-2
- hsa-mir-3651
- hsa-mir-3652
- hsa-mir-3912
- hsa-mir-3940
- hsa-mir-423
- hsa-mir-4258
- hsa-mir-4306
- hsa-mir-4312
- hsa-mir-4442
- hsa-mir-4479
- hsa-mir-4485
- hsa-mir-4521
- hsa-mir-4525
- hsa-mir-454
- hsa-mir-4639
- hsa-mir-4659a
- hsa-mir-4660
- hsa-mir-4727
- hsa-mir-4729
- hsa-mir-4738
- hsa-mir-4748
- hsa-mir-4749
- hsa-mir-4786
- hsa-mir-4999
- hsa-mir-5697
- hsa-mir-597
- hsa-mir-609
- hsa-mir-636
- hsa-mir-637
- hsa-mir-638
- hsa-mir-640
- hsa-mir-6516
- hsa-mir-6791
- hsa-mir-6793
- hsa-mir-6799
- hsa-mir-6801
- hsa-mir-6805
- hsa-mir-6839
- hsa-mir-6859-3
- hsa-mir-8055

microRNA set: BPTF
